GO term: orotidine-5'-phosphate decarboxylase activity
Species: Xenopus tropicalis
Database: Gene Ontology annotations
Description: Catalysis of the reaction: H+ + orotidine 5'-phosphate = CO2 + UMP.
Identifier: GO:0004590
Parent terms: is a carboxy-lyase activity
Aspect: molecular function
Evidence codes: IBA biological aspect of ancestor; IEA electronic annotation

Genes annotated directly (1):
- umps (uridine monophosphate synthetase): enables, IEA; IBA
